# negative regulation of spontaneous neurotransmitter secretion

Organism: Rattus norvegicus
Source: Gene Ontology annotations
Aspect: biological process
Evidence codes: IEA electronic annotation; IMP mutant phenotype; ISO sequence orthology

Any process that stops, prevents or reduces the frequency, rate or extent of spontaneous neurotransmitter secretion.

Genes annotated directly (2):
- Prkn (parkin RBR E3 ubiquitin protein ligase): involved in, IEA; ISO
- Ppp1r9a (protein phosphatase 1, regulatory subunit 9A): involved in, IMP PMID:16899074

Identifier: GO:1904049
Synonyms: down regulation of spontaneous neurotransmitter secretion; down regulation of stimulus-independent neurotransmitter secretion; down-regulation of spontaneous neurotransmitter secretion; down-regulation of stimulus-independent neurotransmitter secretion; downregulation of spontaneous neurotransmitter secretion; downregulation of stimulus-independent neurotransmitter secretion
Parent terms: is a negative regulation of neurotransmitter secretion; is a regulation of spontaneous neurotransmitter secretion
Regulates: negatively regulates spontaneous neurotransmitter secretion
